microRNA family (representative): cel-miR-4816
Species: Caenorhabditis elegans
Database: TargetScan Worm 6.2
Method: predicted from conserved seed matches in 3' UTRs; 8mer sites are usually the strongest, then 7mer-m8 and 7mer-A1

Predicted targets with a conserved site (44):
- acn-1 (Inactive angiotensin-converting enzyme-related protein)
- apa-2 (AP-2 complex subunit alpha)
- C05A9.2 (Syndecan)
- ccr-4 (poly(A)-specific ribonuclease)
- cex-2 (Calexcitin-2)
- F07C6.3 (DUF1793 domain-containing protein)
- F07C6.4 (Cytohesin Ubiquitin Protein Inducing domain-containing protein;FERM domain-containing protein)
- F35G2.1 (Sulfhydryl oxidase)
- F46H5.7 (AMPK1_CBM domain-containing protein)
- gpr-158 (G-protein coupled receptors family 3 profile domain-containing protein)
- H12D21.9 (uncharacterized protein)
- hmr-1 (Cadherin-related hmr-1)
- hsp-12.2 (Heat shock protein Hsp-12.2)
- hum-2 (Dilute domain-containing protein;Myosin motor domain-containing protein)
- K09G1.1 (MARVEL domain-containing protein)
- K10C3.4 (Transmembrane protein 98)
- lin-11 (Protein lin-11)
- nipa-1 (Magnesium transporter NIPA2)
- nkcc-1 (Solute carrier family 12 member 1;Solute carrier family 12 member 9)
- noca-2 (EF-hand domain-containing protein)
- olrn-1 (G_PROTEIN_RECEP_F1_2 domain-containing protein)
- pop-1 (Protein pop-1)
- protease
- ptrn-1 (Patronin (microtubule-binding protein) homolog)
- R07E3.7 (uncharacterized protein)
- rab-10 (Ras-related protein Rab-10)
- rcan-1 (Calcipressin-like protein)
- rig-1 (neuRonal IGCAM)
- saps-1 (Serine/threonine-protein phosphatase 6 regulatory subunit)
- sdn-1 (Syndecan;putative syndecan)
- snf-11 (Transporter)
- sqv-5 (Chondroitin sulfate synthase sqv-5;Hexosyltransferase)
- syx-3 (Putative syntaxin-3)
- tbc-12 (Rab-GAP TBC domain-containing protein)
- unc-26 (Synaptojanin)
- unc-58 (Potassium channel domain-containing protein;Uncoordinated protein 58)
- unc-83 (KASH domain-containing protein;Nuclear migration protein unc-83)
- unc-9 (Innexin;Innexin unc-9)
- vha-12 (V-type proton ATPase subunit B 1)
- vps-35 (Vacuolar protein sorting-associated protein 35)
- W02B8.1 (uncharacterized protein)
- wapl-1 (WAPL domain-containing protein;Wings apart-like protein homolog 1)
- wrk-1 (Ig-like domain-containing protein)
- Y49G5B.1 (Activin_recp domain-containing protein)
